Organism: Homo sapiens
Source: DGIdb

Targets (23):
- GABRG3 (gamma-aminobutyric acid type A receptor subunit gamma3): blocker; GuideToPharmacology
- GABRA5 (gamma-aminobutyric acid type A receptor subunit alpha5): blocker; GuideToPharmacology
- GLRA3 (glycine receptor alpha 3): blocker; GuideToPharmacology, TEND
- GABRB3 (gamma-aminobutyric acid type A receptor subunit beta3): blocker; GuideToPharmacology
- GLRB (glycine receptor beta): blocker; GuideToPharmacology
- GABRR3 (gamma-aminobutyric acid type A receptor subunit rho3): blocker; GuideToPharmacology
- GABRR2 (gamma-aminobutyric acid type A receptor subunit rho2): blocker; GuideToPharmacology
- GABRA4 (gamma-aminobutyric acid type A receptor subunit alpha4): blocker; GuideToPharmacology
- GLRA1 (glycine receptor alpha 1): blocker; GuideToPharmacology
- GLRA2 (glycine receptor alpha 2): blocker; GuideToPharmacology, TEND
- GABRG1 (gamma-aminobutyric acid type A receptor subunit gamma1): blocker; GuideToPharmacology
- GABRA1 (gamma-aminobutyric acid type A receptor subunit alpha1): blocker; GuideToPharmacology, TEND, TTD, TdgClinicalTrial
- GABRA6 (gamma-aminobutyric acid type A receptor subunit alpha6): blocker; GuideToPharmacology
- GABRA3 (gamma-aminobutyric acid type A receptor subunit alpha3): blocker; GuideToPharmacology
- GABRA2 (gamma-aminobutyric acid type A receptor subunit alpha2): blocker; GuideToPharmacology
- GABRP (gamma-aminobutyric acid type A receptor subunit pi): blocker; GuideToPharmacology
- GABRB2 (gamma-aminobutyric acid type A receptor subunit beta2): blocker; GuideToPharmacology
- GABRB1 (gamma-aminobutyric acid type A receptor subunit beta1): blocker; GuideToPharmacology
- GABRQ (gamma-aminobutyric acid type A receptor subunit theta): blocker; GuideToPharmacology
- GABRR1 (gamma-aminobutyric acid type A receptor subunit rho1): blocker; GuideToPharmacology, TEND, TdgClinicalTrial
- GABRE (gamma-aminobutyric acid type A receptor subunit epsilon): blocker; GuideToPharmacology
- GABRG2 (gamma-aminobutyric acid type A receptor subunit gamma2): blocker; GuideToPharmacology
- GABRD (gamma-aminobutyric acid type A receptor subunit delta): blocker; GuideToPharmacology

Compound: PICROTOXIN
